Relations of Homo sapiens C11orf65 in curated interaction databases, through Pathway Commons

C11orf65 interacts with AHCYL1 (IntAct) [PMID 32814053]; ATOSB (IntAct/BioGRID) [PMID 32296183]; CALM1 (IntAct/BioGRID) [PMID 25416956, 32296183]; CALM2 (IntAct/BioGRID) [PMID 25416956, 32296183]; CALM3 (IntAct/BioGRID) [PMID 25416956, 32296183]; CALML3 (IntAct/BioGRID) [PMID 25416956]; CALR (IntAct) [PMID 32814053]; CCDC47 (IntAct/BioGRID) [PMID 30021884]; CDH1 (IntAct) [PMID 32814053]; CDK5R1 (IntAct) [PMID 32814053]; CHMP4A (BioGRID) [PMID 33961781]; DAPK1 (IntAct/BioGRID) [PMID 29513927]; DLST (IntAct) [PMID 32814053]; LASP1 (IntAct/BioGRID) [PMID 26186194, 28514442, 33961781]; NEK7 (IntAct) [PMID 32814053]; SCRN1 (BioGRID) [PMID 33961781]; SUMO1 (IntAct/BioGRID/HPRD) [PMID 16189514]; UBE2T (IntAct/BioGRID) [PMID 26186194, 28514442, 33961781].